Organism: Canis lupus familiaris
Source: Gene Ontology annotations
Aspect: biological process
Evidence codes: IEA electronic annotation

Genes annotated directly (1):
- GCKR (glucokinase regulator): involved in, IEA

GO term: response to fructose
Any process that results in a change in state or activity of a cell or an organism (in terms of movement, secretion, enzyme production, gene expression, etc.) as a result of a fructose stimulus.
Identifier: GO:0009750
Synonyms: response to fructose stimulus
Parent terms: is a response to hexose
